# mRNA stabilization (GO:0048255)

Organism: Mus musculus
Source: miEAA, GO Annotations indirect mature

microRNAs (104):
mmu-miR-1192, mmu-miR-30e-5p, mmu-miR-466m-3p, mmu-miR-717, mmu-miR-381-3p, mmu-miR-466c-3p, mmu-miR-181a-5p, mmu-miR-466a-3p, mmu-miR-3470b, mmu-miR-340-5p, mmu-miR-190a-5p, mmu-miR-344d-3p, mmu-miR-297b-3p, mmu-miR-1198-5p, mmu-miR-741-3p, mmu-miR-495-3p, mmu-miR-425-5p, mmu-miR-1b-5p, mmu-miR-3085-3p, mmu-miR-466o-3p, mmu-miR-511-3p, mmu-miR-467f, mmu-miR-541-5p, mmu-miR-17-5p, mmu-miR-5126,
mmu-miR-465b-5p, mmu-miR-466e-5p, mmu-miR-532-3p, mmu-miR-3097-3p, mmu-miR-20b-5p, mmu-miR-466f-3p, mmu-miR-370-3p, mmu-miR-329-3p, mmu-miR-106a-5p, mmu-miR-3074-5p, mmu-miR-465a-5p, mmu-miR-350-3p, mmu-miR-200a-3p, mmu-miR-466q, mmu-miR-465c-5p, mmu-miR-128-3p, mmu-miR-136-5p, mmu-miR-29b-3p, mmu-miR-377-3p, mmu-miR-362-5p, mmu-miR-466p-3p, mmu-miR-26a-5p, mmu-miR-466p-5p, mmu-miR-466a-5p, mmu-miR-466e-3p,
mmu-miR-124-3p, mmu-miR-3108-5p, mmu-miR-1187, mmu-miR-467g, mmu-miR-99b-5p, mmu-miR-24-3p, mmu-miR-374b-5p, mmu-miR-124-5p, mmu-miR-666-3p, mmu-miR-3572-3p, mmu-miR-146a-5p, mmu-miR-758-3p, mmu-miR-412-5p, mmu-miR-3064-5p, mmu-miR-505-3p, mmu-miR-126a-3p, mmu-miR-706, mmu-miR-155-5p, mmu-miR-3087-3p, mmu-miR-344e-3p, mmu-miR-122-5p, mmu-miR-15a-5p, mmu-miR-466d-3p, mmu-miR-28a-5p, mmu-miR-7b-5p,
mmu-miR-129-5p, mmu-miR-1896, mmu-miR-499-5p, mmu-miR-16-5p, mmu-miR-297a-5p, mmu-miR-199b-3p, mmu-miR-466l-3p, mmu-miR-466b-3p, mmu-miR-320-3p, mmu-miR-141-3p, mmu-miR-106b-5p, mmu-miR-669f-3p, mmu-miR-188-5p, mmu-miR-342-3p, mmu-miR-199a-3p, mmu-miR-669b-5p, mmu-miR-149-5p, mmu-miR-20a-5p, mmu-miR-150-5p, mmu-miR-1894-5p, mmu-miR-9-5p, mmu-miR-93-5p, mmu-miR-5101, mmu-miR-410-3p, mmu-miR-539-3p,
mmu-miR-362-3p, mmu-miR-17-3p, mmu-miR-466i-3p, mmu-miR-338-5p
